# GO0019221 cytokine mediated signaling pathway

Organism: Mus musculus
Source: miEAA, miRWalk GO mature

microRNAs (31):
mmu-let-7b-5p, mmu-miR-106a-5p, mmu-miR-106b-5p, mmu-miR-122-5p, mmu-miR-124-3p, mmu-miR-135b-5p, mmu-miR-142a-3p, mmu-miR-146a-5p, mmu-miR-149-5p, mmu-miR-155-5p, mmu-miR-15a-5p, mmu-miR-17-5p, mmu-miR-181a-5p, mmu-miR-184-3p, mmu-miR-19b-3p, mmu-miR-20a-5p, mmu-miR-221-3p, mmu-miR-222-3p, mmu-miR-223-3p, mmu-miR-24-3p, mmu-miR-26a-5p, mmu-miR-301b-3p, mmu-miR-324-3p, mmu-miR-375-3p, mmu-miR-425-5p,
mmu-miR-466h-5p, mmu-miR-494-3p, mmu-miR-758-3p, mmu-miR-7b-5p, mmu-miR-9-5p, mmu-miR-93-5p
